# organelle fusion

Organism: Macaca mulatta
Source: Gene Ontology annotations
Aspect: biological process
Evidence codes: IBA biological aspect of ancestor

The creation of a single organelle from two or more organelles.

Genes annotated directly (2):
- VPS11 (VPS11 core subunit of CORVET and HOPS complexes): involved in, IBA
- VPS18 (VPS18 core subunit of CORVET and HOPS complexes): involved in, IBA

Further genes annotated to more specific terms (103):
STOML2, STXBP2, ATL2, TLK1, BNIP1, VAMP8, MFN1, VAMP7, STX10, MYH10, STX16, STX1B, RAB8A, RAB7A, VPS41, CIDEA, VAMP4, YIPF4, TOM1, SAMD9, PIP4K2B, TRABD, SYT11, VCPIP1, GOSR2,
RAB2A, SIRT3, SEC22B, MIGA1, CAV2, PLD6, VPS39, VAMP3, SNCA, GOSR1, EEA1, STX6, RAB34, STX5, RAB14, SNAP23, STX4, YKT6, RUBCNL, C9orf72, CLTRN, STX7, TMEM175, PARL, SYT4,
STX1A, SNAP29, YIPF5, BCL2A1, PIP4K2A, VAMP2, NKD2, VTI1B, PIKFYVE, VTI1A, ATL3, GDAP1, BAX, VPS16, SYT7, SNAP47, THG1L, ANKFY1, STX17, VPS33A, VPS8, MFN2, CLN3, STX2, STX11,
MIGA2, MYH9, PLEKHM1, MCL1, RAB20, STXBP1, CIDEB, BET1, RCC1L, TGFBRAP1, USO1, SOX30, ATP13A2, VAMP1, RAB39A, STX19, CHCHD3, CIDEC, LDAH, SNAP25, USP30, RAB7B, RUFY1, PRRT2, STX3,
OPA1, RUFY4, ATL1

Identifier: GO:0048284
Parent terms: is a organelle organization
Child terms with annotated genes: mitochondrial fusion (18); organelle membrane fusion (82); vacuole fusion (3); lipid droplet fusion (4)
